# Antley-Bixler syndrome without genital anomalies or disordered steroidogenesis

Organism: Homo sapiens
Source: GenCC gene-disease validity submissions

Genes (1):
- FGFR2 (fibroblast growth factor receptor 2): strong (autosomal dominant, Genomics England PanelApp); strong (autosomal dominant, G2P) PMID:9605588 PMID:10633130; supportive (autosomal dominant, Orphanet) PMID:20301592

Identifier: MONDO:0020667
